CELF2-DT
Homo sapiens, Enrichr library lncHUB lncRNA Co-Expression

Set type: genes whose expression correlates most with the named gene across public RNA-seq samples
Resource: https://amp.pharm.mssm.edu/lnchub/

Genes (100):
ADAM11, AK5, AMELY, ARHGDIG, ATP2B2, BSN, C11orf87, CA11, CABP1, CACNG3, CACNG8, CALM3, CAMK2A, CAMKV, CCK, CELF5, CHD5, CHN1, CNKSR2, CPNE6, CREG2, CYP46A1, DDN, DIRAS2, DLG4,
DNAJC6, DNM1, ELMOD1, ENC1, ERC2, FBXL16, FRMPD4, GABRA4, GNB3, GNG3, GRIN1, GRIN2B, GRP, HIPK4, HPCAL4, HTR2A, HTR2C, HTR5A, JPH3, KCNA2, KCNJ4, KCNJ9, KCNS2, KCNV1, KIAA0513,
KIF5A, LGI1, MAGEE1, MAP1A, MCHR2, MYT1L, NAPB, NCDN, NEUROD6, NRGN, OR14I1, PACSIN1, PHF24, PHYHIP, PNMA8C, PRKAR1B, PRKCG, PRRT2, PTPN5, RAB3A, RBFOX1, RD3, RFPL1, RGS7BP, SCN2A,
SCN2B, SCN8A, SEPTIN5, SH3GL2, SLC12A5, SLC13A4, SLC17A7, SLC4A10, SLC6A7, SMIM43, SNAP25, SNAP91, SNCB, STX1B, SULT4A1, SV2B, SVOP, SYN1, SYN2, SYT16, TAFA1, TBR1, TRPM3, TTC9B, VSNL1
